# neuromuscular synaptic transmission

Organism: Macaca mulatta
Source: Gene Ontology annotations
Aspect: biological process
Evidence codes: IBA biological aspect of ancestor; IEA electronic annotation

The process of synaptic transmission from a neuron to a muscle, across a synapse.

Genes annotated directly (3):
- CHRNB1 (cholinergic receptor nicotinic beta 1 subunit): involved in, IEA
- STAC3 (SH3 and cysteine rich domain 3): involved in, IEA
- VPS54 (VPS54 subunit of GARP complex): involved in, IEA

Genes annotated directly: involved in, IBA (12):
CHRNA3 CHRNA2 FCHSD1 CHAT FCHSD2 CHRNA4 CHRNA6 CHRNB3 CHRNA5 LOC719678 SLC5A7 CHRNA1

Further genes annotated to more specific terms (1):
CHRNB4

Identifier: GO:0007274
Parent terms: is a chemical synaptic transmission
Child terms with annotated genes: synaptic transmission involved in micturition (2)
